Organism: Danio rerio
Source: Gene Ontology annotations
Aspect: biological process
Evidence codes: IEA electronic annotation

Genes annotated directly: involved in, IEA (4):
dlg2 dlg1a dlg4b dlg1b

GO term: maintenance of postsynaptic density structure
A process which maintains the organization and the arrangement of proteins in the presynaptic density.
Identifier: GO:0099562
Parent terms: is a maintenance of postsynaptic specialization structure
